Organism: Homo sapiens
Source: Harmonizome dataset DrugBank Drug Targets
Set type: drug
Association: protein-drug associations by manual literature curation
Measurement: association by literature curation

Genes (20):
CLPP, COX6B1, COX7C, S100G, HLA-B, COX7A1, RABGGTB, COX6C, COX5A, UBC, COX6A2, COX7B, RABGGTA, COX8A, RNASE1, COX5B, B2M, COX4I1, S100B, SERPINC1

Gene set: N-Formylmethionine
Link: http://www.drugbank.ca/drugs/DB04464
